NRK (Homo sapiens): relations recorded in curated interaction databases

NRK interacts with BLTP3A (BioGRID) [PMID 36736316]; CFL1 (HPRD) [PMID 12837278]; DNAJB2 (BioGRID) [PMID 22396390]; HRAS (BioGRID) [PMID 30639242]; RYBP (IntAct) [PMID 34316702]; SAMHD1 (BioGRID) [PMID 31797533].